Organism: Homo sapiens
Source: Gene Ontology annotations
Aspect: biological process
Further genes annotated only to more specific terms: 340
Evidence codes: IBA biological aspect of ancestor; IEA electronic annotation; IGI genetic interaction; IMP mutant phenotype; ISS sequence or structural similarity

Genes annotated directly (15):
- CAMK2G (calcium/calmodulin dependent protein kinase II gamma): involved in, IMP PMID:30184290; IBA
- FBXO7 (F-box protein 7): involved in, IMP PMID:25029497
- BRSK2 (BR serine/threonine kinase 2): involved in, ISS (occurs in hippocampal neuron)
- IL1RAPL1 (interleukin 1 receptor accessory protein like 1): involved in, ISS
- CTNNA2 (catenin alpha 2): involved in, IMP PMID:30013181
- FRMD7 (FERM domain containing 7): involved in, ISS; IBA; IEA
- NCS1 (neuronal calcium sensor 1): involved in, ISS
- KIF26A (kinesin family member 26A): involved in, IMP PMID:36228617; IBA
- CAMK1D (calcium/calmodulin dependent protein kinase ID): involved in, IBA; IEA
- ULK4 (unc-51 like kinase 4): acts upstream of or within, IMP PMID:24284070
- PTEN (phosphatase and tensin homolog): involved in, ISS
- BRSK1 (BR serine/threonine kinase 1): involved in, ISS (occurs in hippocampal neuron); IEA
- NDEL1 (nudE neurodevelopment protein 1 like 1): involved in, IBA; IEA
- PSEN1 (presenilin 1): involved in, IMP PMID:15004326
- ZNF804A (zinc finger protein 804A): involved in, IGI with NLGN4X (part of neural stem cell) PMID:27837918

Genes annotated directly: involved in, IEA (9):
- ARF6 (ARF GTPase 6)
- CAMK1 (calcium/calmodulin dependent protein kinase I)
- DISC1 (DISC1 scaffold protein)
- KLK6 (kallikrein related peptidase 6)
- PLXNB2 (plexin B2)
- RAPGEF2 (Rap guanine nucleotide exchange factor 2)
- SFRP1 (secreted frizzled related protein 1)
- SFRP2 (secreted frizzled related protein 2)
- SNAP25 (synaptosome associated protein 25)

Genes annotated directly: involved in, ISS; IEA (6):
AKT1 CCDC88A MARK1 MBOAT1 NTNG1 NTNG2

Genes annotated directly: involved in, IBA (5):
ACAP3, GSK3A, ZNF365, GSK3B, TBR1

GO term: regulation of neuron projection development
Any process that modulates the rate, frequency or extent of neuron projection development. Neuron projection development is the process whose specific outcome is the progression of a neuron projection over time, from its formation to the mature structure. A neuron projection is any process extending from a neural cell, such as axons or dendrites (collectively called neurites).
Identifier: GO:0010975
Parent terms: is a regulation of plasma membrane bounded cell projection organization
Regulates: regulates neuron projection development
Child terms with annotated genes: positive regulation of neuron projection development (139); negative regulation of neuron projection development (106); regulation of axonogenesis (105); regulation of dendrite development (88); regulation of dendritic spine morphogenesis (44); regulation of neuron projection regeneration (22); regulation of axon guidance (10)
